Organism: Caenorhabditis elegans
Source: Alliance of Genome Resources curated wild-type expression

Genes expressed here (1):
- seb-3 (G_PROTEIN_RECEP_F2_4 domain-containing protein): (Nematoda Life Stage, in situ reporter) PMID:27321013

Structure: DVE
Neuron class of one male-specific neuron, cell body in dorsorectal ganglion.
Identifier: WBbt:0004820
Parent terms: is a interneuron; is a male-specific anatomical entity
